Organism: Homo sapiens
Source: Harmonizome dataset GeneRIF Biological Term Annotations
Set type: biological term
Association: gene-biological term associations from literature-supported statements describing functions of genes
Measurement: association by literature curation

Genes (21):
- ADM (adrenomedullin)
- ADORA2A (adenosine A2a receptor)
- ADRB2 (adrenoceptor beta 2)
- AGT (angiotensinogen)
- APOB (apolipoprotein B)
- APPL1 (adaptor protein, phosphotyrosine interacting with PH domain and leucine zipper 1)
- BMPR2 (bone morphogenetic protein receptor type 2)
- CALCA (calcitonin related polypeptide alpha)
- CYP2C9 (cytochrome P450 family 2 subfamily C member 9)
- EDN1 (endothelin 1)
- EDNRA (endothelin receptor type A)
- EPHX2 (epoxide hydrolase 2)
- GHRL (ghrelin and obestatin prepropeptide)
- HMOX1 (heme oxygenase 1)
- INS (insulin)
- IRS1 (insulin receptor substrate 1)
- NFE2L2 (NFE2 like bZIP transcription factor 2)
- NOS3 (nitric oxide synthase 3)
- NPY (neuropeptide Y)
- UTS2 (urotensin 2)
- VEGFA (vascular endothelial growth factor A)

Gene set: vasodilator
